Transcription factor: FLYWCH1 (FLYWCH-type zinc finger 1)
Species: Homo sapiens
Database: ChEA3 tissue library, breast
Content: genes co-expressed with the factor in samples of this tissue

Co-expressed genes (300):
PPP1R12C, TECPR1, BTBD2, PKD1, MIB2, FHIP2B, NISCH, PKD1P6, TMEM259, CIC, GAK, TUBGCP6, RHOT2, SPPL2B, TSC2, CLCN7, PIDD1, CAPN10, TNK2, ABHD17A, LTBP3, POLRMT, RP11-1212A22.1, HDAC7, EML3,
LCAT, MAN2C1, LMF1, PIP5K1C, D2HGDH, SLC27A1, ZNF865, MAP3K6, DGKQ, MXD4, DOCK6, SPSB3, CROCC, TBKBP1, MLLT1, LZTS2, MAPK8IP3, FZR1, JMJD7-PLA2G4B, PLEKHM2, NCKAP5L, LMF2, PPP6R2, PLEKHH3, CAMTA2,
LZTR1, TNFRSF14, WDR81, ADCY4, DMPK, PLA2G4B, CLASRP, SIX5, AKAP17A, RAPGEF3, RP11-958N24.1, FAM193B, CAPN15, MUM1, HDAC10, DMWD, ZBTB48, TBC1D17, MAP3K11, BICRA, ZDHHC8, LIMS2, INTS1, SLC38A10, SYMPK,
PIGQ, SHC2, ZNF213, LTBP4, PKD1P1, ACAP3, SORBS3, INPP5E, LENG8, CPSF1, GGA1, WDR13, ZNF316, MED16, SGSM2, MIER2, C1orf159, NEURL4, RABEP2, PLXNB1, ANAPC2, STK25, RNPEPL1, ABCA7, TAF1C,
TRABD, MEGF6, CHKB, APBB3, MGRN1, MAU2, SNRNP70, ARSA, STAT6, FBRSL1, IDUA, NPIPA1, AHDC1, ARHGEF1, TELO2, SCAP, SNAPC4, TNRC18, PACS2, SBNO2, RP11-514P8.6, AGAP3, RAB11FIP3, PTPN23, ADAMTS10,
STAB1, SYTL1, PNPLA7, FASTK, TNS2, MZF1, COL18A1, CEP170B, SLC12A4, ANO8, PCED1A, TYK2, WDR6, ZNF205, TRMT2A, MTMR9LP, RFNG, AC145212.2, AC255361.1, MEGF8, MYO15B, GRAMD1A, KMT2B, FAAP100, DCHS1,
NCOR2, MROH1, PHRF1, STK11, NFIC, CTBP1, PML, NOTCH4, SGSH, MED25, SCRN2, RASA4B, WDR24, LAMA5, EPN1, APBA3, AMDHD2, RP11-274B21.3, ATG4B, ARAP1, USP20, INTS11, PNKP, AP5Z1, PRPF40B,
RTEL1-TNFRSF6B, WDR90, CABIN1, FCSK, PRR12, ENGASE, AC138969.4, OBSL1, MAP1S, TCIRG1, CSNK1G2, LRCH4, HSPG2, PTOV1, CBX7, ARHGEF17, TMEM8B, LRP3, SGSM3, TEPSIN, SSBP4, SCAMP4, ZDHHC1, SCAF1, YJU2B,
ENG, TP53I13, RNF31, ZSCAN18, DPP7, ZNF276, TTLL3, SLC39A13, AP1G2, DHX34, ARMC5, PNPLA2, KANK3, ZBTB17, ZFTRAF1, MINK1, PLD3, MAFK, HEXD, NOXA1, CHKB-CPT1B, GPSM1, HOOK2, MRI1, VPS9D1,
EGFL7, ADAMTS13, E4F1, PRR5, WASH2P, ABCB8, AGRN, TNFRSF25, TMEM175, ARHGEF10L, CTIF, PARP10, PICK1, ZNF775, CDAN1, VILL, MAPK11, NFATC4, GAA, UBALD1, MICALL2, DGAT1, ATN1, BRF1, RUSF1,
SPNS1, SHFL, PHLDB1, TLE2, RGS12, SF3A2, HDAC6, TAFAZZIN, ZNF862, VPS51, FBXW5, TLE5, MICAL1, SUN2, WDTC1, MAP2K7, FKRP, PI4KAP2, ADAMTSL4, CFAP410, WASH3P, ECHDC2, PPP1R16A, IRF3, KRABD3,
REXO1, FKBP8, ZC3H3, GLI4, RP11-949J7.8, FES, ARVCF, INF2, GIGYF1, ABTB1, GLIS2, EME2, DGKZ, WASH7P, PPP1R37, PLEKHA4, DENND4B, CUL9, XAB2, NRBP2, HDAC5, MXRA8, RERE, ZYX, SAFB2
